high-affinity potassium ion transmembrane transporter activity
Candidozyma auris, Gene Ontology annotations

Enables the transfer of potassium ions from one side of a membrane to the other. In high-affinity transport the transporter is able to bind the solute even if it is only present at very low concentrations.

Identifier: GO:0140107
Parent terms: is a potassium ion transmembrane transporter activity
Aspect: molecular function
Evidence codes: IEA electronic annotation

Genes annotated directly (1):
- B9J08_002080: enables, IEA
